Gene list: Calcifying Epithelial Odontogenic Tumor
Species: Homo sapiens
Database: Enrichr library Rare Diseases AutoRIF ARCHS4 Predictions
Set type: genes associated with a disease
Resource: https://amp.pharm.mssm.edu/geneshot/

Genes (200):
SERPINH1, YAP1, LARP1, SEC16A, HASPIN, FKBP9, KDM5C, SEPTIN9, SMC4, SLC7A1, TRIO, SYNCRIP, ACIN1, POGLUT3, FOXM1, KPNB1, TCF3, PRRC2A, POFUT1, ANKRD52, UBTF, LAMB1, ACLY, SDF4, GIPC1,
MYBL2, CAD, LASP1, VCP, FLII, PES1, NACC1, EHD2, MLEC, CLIC4, HNRNPUL1, LMNB2, RCC2, LRRC59, HDGF, UBE3C, CALR, APH1A, MYO1C, ADAM9, NCAPD3, HCFC1, SPINDOC, TM9SF3, RARG,
SHC1, MYO1E, CDC42EP1, SENP3, NDST1, PTPN11, PARVA, EVC, ABL1, GNG12, TAF15, LAMC1, SLC1A5, ABCC1, TRIM28, PDIA4, LMNB1, COL12A1, NUP205, SCARF2, CNOT12, RAD23B, EPB41L2, HNRNPAB, MYBBP1A,
HNRNPUL2-BSCL2, YBX1, CHERP, ZFP91, TRIP12, BLTP2, NELFB, MGAT4B, ZNF598, WDR1, ZC3H7B, CDC42BPB, PRKDC, ICMT, COL4A2, SELENON, KHSRP, MRC2, CRIM1, FSTL1, CEP55, CNOT1, ACTN1, SURF4, RAI14,
FRMD6, SH3PXD2B, TFDP1, TPX2, FOXD1, IPO7, TMEM250, ACTN4, CAVIN1, PTBP1, COL5A1, EIF3B, NIBAN2, NT5DC2, SH3BP4, EXT1, NOP9, DHX37, TEAD1, HNRNPL, NCAPD2, AP3D1, E2F1, XPOT, SCAF1,
KIFC1, MICALL1, ZDHHC5, GCN1, HDLBP, MMP14, PXDN, MAZ, TRAM2, PLCB3, FLNA, CCND1, ALYREF, FKBP10, SLC39A7, ITGB1, CHPF2, AKT1S1, GATAD2A, MYOF, HOXA11, CALU, PTPRK, TUBB6, IRAK1,
TAOK2, SYDE1, FAM120A, SEC61A1, AKT1, HUWE1, TPM4, DOCK1, ILF3, LOXL2, TIMP2, POLR2A, SSRP1, MYH9, UPF1, DVL3, PIP5K1A, TRRAP, GTF3C1, PRPF19, GANAB, HNRNPU, NOP14, H2AX, SLC4A2,
EIF3A, CTNNA1, DDR2, PTK7, EXT2, ERF, ATAD3A, CARM1, PRC1, FBXL19, CKAP5, CTNND1, U2AF2, CANX, SZRD1, TRIP6, EIF4G1, KIRREL1, UBE2S, PKM, SUPT6H, PRPF8, GALNT2, LIMA1, INCENP
